Organism: Homo sapiens
Source: ChEA3 tissue library, prostate
Content: genes co-expressed with the factor in samples of this tissue

Co-expressed genes (300):
ZNF511 MTCH2 UQCRFS1 C1QBP MDH2 SLC25A11 COA4 COX5A VPS25 PIERCE1 ATP5F1C PRPS1 TMX2 TOMM22 DDX28 SHMT1 ECHS1 YWHAE NDUFB10 NT5C3B NDUFS3 YIF1B NEIL2 HMBS MRPL37
RAB5C EIF3K ATP5F1B DOLK MRPL40 TIMM23 SIGMAR1 ALDH1B1 ZNF232 RUVBL1 POLD2 COPS3 MRPL45 AIMP2 MRPL17 JPT1 KARS1 MAGEA6 MPDU1 ERAL1 LYSMD2 ETV2 C11orf98 ALDH18A1 MAGEA3
EIF4A1 MRPL18 AHSA1 MRPS12 GOT2 RPL22L1 PSMD8 TMEM106C MAGEA2 MRPL58 CSAG1 DDT DLAT RP5-1028K7.3 UQCRC2 PIGW TXN2 COX6B1 AP1S1 PSMC4 MPP2 MRPL16 COPZ1 AIFM1 MRPL12
HNRNPF WNT10B AHCY TUBG1 HSD17B10 MRPL49 GSR MAGEA12 EMC6 EIF3M MRPL51 ALOX15 NDUFA8 PRDX2 MRPL38 MCAT DOLPP1 TTLL12 PYCR1 PCCB NDUFAB1 RPL27 VDAC1 FAM174C TCP1
ISOC2 SLC25A10 CS TLCD1 PRDX3 GAMT HNRNPL SFXN1 GTF3A RPL19 WRAP53 CDK5 SNU13 POP4 ATIC FARSA TALDO1 CLPP PNPO SDHAF1 YARS2 MRPL57 MRPL15 MRPS27 CSAG4
SPG21 NAA10 SLC39A3 IMP3 SEPHS1 SURF1 PRMT5 APEX1 SLC25A15 CCT3 EARS2 AIF1L IL17D MRM3 UBL4A ELAVL1 ENOPH1 OXLD1 JPT2 PEX12 APEX2 PSMD3 MESP2 MRPL4 SNRPD3
SAMM50 DUSP9 RPA1 GPI PDCD2L ACY1 ETFA TPI1 NUP88 SMKR1 NDUFB4 TMEM97 RPP25L UQCC4 TRUB1 FBL GCAT POMP YWHAG TLE6 TSFM STK32C ALG1 ACOT2 COPRS
ARPIN-AP3S2 MRPS18A DLL3 ATP5MF POLE3 NSMCE3 GSC NDUFB11 MIEF1 POLRMTP1 UBB ELL3 CCT2 DCTPP1 SMARCD2 WSB2 CYREN TRAP1 ECHDC3 DLD UQCR11 CCT6A HINT2 ADCK2 GOT1
ATP6V0E2 SMG8 CHCHD10 ATP5MK NUDT19 APOO CACYBP MRPS18B PTGES3 MRPL3 PPIL1 RNF113A RPL7A NOP2 ACO2 HDHD5 CMBL TIMM10 RRAGA FBXW9 PGAM5 MRPS2 GRPEL1 NFS1 FOXRED1
ORC5 EBP TAF9 RMI1 RPS13 POLR2I EIF3I PEX5 EID2 MRPL24 ABCD1 SMIM45 MLST8 PPIA MAGEA2B AP1M2 COQ9 PTPMT1 PUS3 ISCA1 BLMH MARS2 NALF2 NIPSNAP1 LYSET
APRT COX10 SLC25A5 PDZD11 TST F12 PDXP SNRNP25 THEM6 GHITM RMDN3 LSM4 HAX1 ATP5MF-PTCD1 POLDIP2 FECH PDCD5 XRCC6 GSS GLE1 SRM PRKAG1 ATP5PB SMPD2 PODXL2
ICAM3 EIF3D MRPS16 DDX49 PRDX4 EID1 TACO1 TMEM147 PRDM12 ATXN10 SURF4 CCDC167 FRAT2 LHX2 CKMT1B EIF4H CSAG3 PSMC2 NPM3 EIF3B ABCB6 SENP3 ZP3 RCC1L CCNE1

Transcription factor: MLX (MAX dimerization protein MLX)
